Organism: Mus musculus
Source: CellMarker 2.0
Tissue: Skin
Condition: normal

Marker genes (1):
- Krt1 (keratin 1): experiment (PMID 32187560)

Cell type: Spinous cell, Skin
Papers: Defining Epidermal Basal Cell States during Skin Homeostasis and Wound Healing Using Single-Cell Transcriptomics. Cell reports 2020 (PMID 32187560)
